Organism: Mus musculus
Source: Alliance of Genome Resources disease annotations
Evidence codes: IEA electronic annotation; TAS traceable author statement

Associated genes (1):
- Ush1c (USH1 protein network component harmonin): implicated, TAS (Ush1c<tm1Xzl>) PMID:24725409; TAS (Ush1c<dfcr-3J>); TAS (Ush1c<dfcr>) PMID:14519688; 3 more | implicated via orthology, IEA based on USH1C (Hsa)

Disease: Usher syndrome type 1C
An Usher syndrome type 1 that has material basis in homozygous or compound heterozygous mutation in the USH1C gene on chromosome 11p15.
Identifier: DOID:0110830
Synonyms: USH1C; Usher syndrome, Acadian variety; Usher syndrome type I Acadian variety; Usher syndrome type IC
Parent terms: is a Usher syndrome type 1
